hsa-miR-598-3p
Homo sapiens, DIANA-TarBase v9

Targets supported by CLASH (1):
GTF3C1

Targets supported by CLASH, qCLASH (1):
URI1

Targets supported by Chimeric fragments (9):
- BCL2L11 (BCL2 like 11)
- C5orf24 (chromosome 5 open reading frame 24)
- DLX2 (distal-less homeobox 2)
- FEM1C (fem-1 homolog C)
- FOXJ3 (forkhead box J3)
- KMT5B (lysine methyltransferase 5B)
- PTPN1 (protein tyrosine phosphatase non-receptor type 1)
- SMAD7 (SMAD family member 7)
- YWHAZ (tyrosine 3-monooxygenase/tryptophan 5-monooxygenase activation protein zeta)

Targets supported by Chimeric fragments, HITS-CLIP (1):
CCT8

Targets supported by HITS-CLIP (432):
AAK1, ABCB8, ABCD4, ABTB1, ACTR3B, ADAM23, ADAMTS9, ADGRB2, ADNP, ADSL, AGGF1, AGO2, AGPAT1, AGPS, AKTIP, ALPL, ANO4, ANXA6, ARCN1, ARF6, ARHGAP29, ARHGAP8, ARHGEF26, ARL5A, ARMCX5,
ATIC, ATP11A, ATP2B3, ATP9A, ATXN2, AXIN1, B3GALT9, B3GLCT, BACE1, BAZ1B, BCAM, BCAR1, BIRC6, BRAP, BRWD3, BTBD8, BTF3L4, C19orf53, CAAP1, CACNA2D1, CACNB1, CALU, CAMKK2, CAMSAP2, CANX,
CAP1, CAV1, CBFA2T3, CCAR1, CCDC117, CDC27, CDC34, CDH2, CDH4, CDK5R1, CDK9, CFAP97, CHMP1A, CLOCK, CLTC, CMAS, CNOT6L, COG3, CPSF6, CPSF7, CRABP1, CRABP2, CSTB, CTCF, CTNNAL1,
CTSH, CWC15, DAAM2, DAB2, DDB2, DDX1, DEDD, DENND4A, DGCR8, DHX30, DIMT1, DLST, DNAJC6, DNER, DPAGT1, DPY19L4, DPYSL2, DSP, DST, DUSP28, DXO, EDEM3, EFTUD2, EHBP1L1, EHD3,
EHF, EIF3A, EIF3B, EIF3G, EMC1, ENSG00000249141, ENSG00000256950, ENSG00000275163, ENSG00000282278, ENSG00000283228, ENSG00000284431, ENSG00000285000, ENSG00000285854, EPS15, ETNK1, FAHD2A, FAHD2B, FANCA, FBXL20, FEM1B, FIP1L1, FJX1, FKBP1B, FLNA, FLNB,
FOXN2, FRY, FSCN1, FZD6, GATAD2A, GCN1, GLG1, GLO1, GLOD4, GLYR1, GMFB, GNAI3, GOLPH3L, GPCPD1, GRHL1, GSN, GTF2I, H1-2, H1-4, H4C5, H4C8, HACD3, HAPSTR1, HDAC1, HERC1,
HIBADH, HIPK2, HIVEP3, HNRNPD, HNRNPH3, HOOK3, HRAS, HSPB1, HTT, HYOU1, IDH2, IFT38, INPP5K, INTS9, ISCU, ITFG1, ITGA2, ITGB4, ITGB5, ITM2B, ITSN2, JAG1, KBTBD3, KCNMB2, KCNQ5,
KGD4, KHDC4, KLHDC10, KLHL24, KPNB1, LARS1, LARS2, LAS1L, LCLAT1, LDHB, LEMD3, LGI2, LMO7, LMOD2, LONRF2, LPGAT1, LRIG2, LRIG3, LRP1, LRP12, LRP1B, LRRC7, MAGI1, MAN1A2, MAP3K1,
MAP3K4, MAP4K4, MAPK8IP3, MARCHF5, MARCHF7, MAST3, MBTPS1, MCMBP, MDH1, MDH2, MED4, MED7, MGAT4A, MLLT10, MMGT1, MMP24, MOCS3, MPDZ, MPI, MRI1, MSANTD3-TMEFF1, MSH2, MYCBP2, MYLK, MYOF,
MYOM2, MYRIP, NAA15, NAA16, NALCN, NAPG, NBEA, NCAPG, NCAPG2, NCDN, NCOA1, NCOR1, NEDD4L, NEK7, NEMF, NFIA, NLGN1, NLGN4X, NME5, NMT1, NOL4L, NOMO3, NOTCH1, NR1D2, NR6A1,
NRIP1, NSD1, NSUN5, NT5DC2, NUP205, NWD2, OSER1, OTUD1, OXCT1, PALM2AKAP2, PAPOLA, PARP8, PARVA, PCM1, PDCD10, PDCD4, PDE8B, PDIA3, PELI1, PLEKHA6, PLS3, PLXNA4, POSTN, PPFIA1, PPIP5K2,
PPP1R3B, PPP2R1B, PPP6R3, PRR12, PRR5-ARHGAP8, PRRC1, PSMD9, PTDSS1, PTGFRN, PTK2, PTPRO, PUM2, PURA, PWWP2A, PXDN, RAB2A, RANBP3, RAPGEF4, RARS1, RB1CC1, RBM25, REEP1, REEP3, RER1, RFC1,
RICTOR, RIMS2, RNASET2, RNF145, RNF19A, RNF214, ROCK1, RPE, RPS6KA3, RRBP1, RRP12, RTL8B, RTL8C, RUNX1T1, RUSF1, SAR1B, SBF2, SCN1B, SCN4B, SCN8A, SCP2, SCRN1, SECISBP2L, SEMA3B, SENP5,
SERAC1, SESN3, SFXN1, SHPRH, SIRT1, SLC12A4, SLC15A4, SLC1A3, SLC36A1, SLCO3A1, SLIT3, SMAD5, SMG1, SNRPE, SNX27, SOX11, SPART, SPATA2, SPATS2, SPIRE1, SPRED2, SRC, SRF, SRGAP3, SRP72,
SRPRA, SSB, STARD10, STARD7, STMN2, STRN, SUPT6H, SYN1, SZT2, TALDO1, TAOK3, TAPT1, TARBP1, TBC1D7, TBCK, TBL1X, TCERG1, TDG, TFE3, TGFBI, THBS1, TMED7, TMED7-TICAM2, TMEFF1, TMEM25,
TMEM87B, TMX2, TOB1, TOGARAM1, TOMM20, TPST2, TRIB2, TRIM25, TRIM36, TRIO, TSGA10, TTYH1, TXNIP, UBE3A, UBE3B, UBFD1, UBLCP1, UBR2, UBR3, UGGT2, UNC5C, UPF1, USF1, USP24, USP34,
USP38, USP8, USP9X, UXT, VARS1, VCP, VMA21, VPS13D, VPS26A, VPS37A, VRK1, WASF2, WDR33, WDR59, WDR75, WSB1, WSB2, XPOT, XRN1, XXYLT1, YAP1, YDJC, ZBTB20, ZC3H7A, ZFAND5,
ZMIZ1, ZMYM2, ZMYM4, ZMYND8, ZNF281, ZNF516, ZNF639

Targets supported by HITS-CLIP, PAR-CLIP (20):
- CALR (calreticulin)
- COX7C (cytochrome c oxidase subunit 7C)
- DHX9 (DExH-box helicase 9)
- EEF2 (eukaryotic translation elongation factor 2)
- FBXW7 (F-box and WD repeat domain containing 7)
- HUWE1 (HECT, UBA and WWE domain containing E3 ubiquitin protein ligase 1)
- LMNB1 (lamin B1)
- NARS1 (asparaginyl-tRNA synthetase 1)
- OXSR1 (oxidative stress responsive kinase 1)
- P4HB (prolyl 4-hydroxylase subunit beta)
- PIP4K2A (phosphatidylinositol-5-phosphate 4-kinase type 2 alpha)
- RAD54L2 (RAD54 like 2)
- RBM39 (RNA binding motif protein 39)
- RNF123 (ring finger protein 123)
- RNF44 (ring finger protein 44)
- SON (SON DNA and RNA binding protein)
- SYNE1 (spectrin repeat containing nuclear envelope protein 1)
- TMTC1 (transmembrane O-mannosyltransferase targeting cadherins 1)
- VIRMA (vir like m6A methyltransferase associated)
- VPS39 (VPS39 subunit of HOPS complex)

Targets supported by PAR-CLIP (178):
ABCC5, ABI1, ACACB, ACOT8, ACVR1B, AGPAT3, AMMECR1L, ANKRD11, ANKRD13A, ANXA2, AP1S2, AP3D1, ARAP1, ARID1A, ARL6IP5, ARRDC3, ASH1L, ATP13A1, ATP2A2, ATP5F1B, ATP6V1A, ATXN2L, B2M, B4GALT4, BCAS4,
BCL11A, BRCA1, BRD10, BRK1, BTAF1, C1QTNF9, CAPN3, CBLN2, CCNI2, CCNT2, CDK16, CDV3, CDYL, CFAP54, CFAP58, CNOT8, CNTNAP1, CREBRF, CTDSPL2, CYTIP, DCAF13, DNMT1, DPH3, DYRK2, E2F7,
EIF3J, EIF4G2, EIF4H, ENSG00000251357, EPHA7, ERC2, ERMAP, FBN3, FERMT2, FNDC3A, FYB2, FYTTD1, GLS, GMPPB, GOLGA4, GOT2, GPN2, GXYLT1, H2BC26, HDAC9, HEXIM1, HLA-B, HMCN1, IKBIP, IMP3,
IQCE, IQGAP1, IRF7, ITGA9, ITM2C, JUP, KCNJ13, KCNS1, KCTD3, KDM5A, KLHL25, KLHL28, KRT6C, LCOR, LTAP1, LUC7L2, MAD2L2, MARCKS, MASP1, MED1, MEX3C, MGAM, MIS12, MKRN1, MT-CYB,
MYO9B, NCMAP, NEURL4, NFATC2, NT5DC3, PANK3, PCNA, PDGFA, PIWIL1, PKM, PLCXD1, PLPP3, PNN, POLR2C, POLR2F, PPP1CC, PPP1R10, PPP2R5C, PREP, PRKAA1, PRKAA2, PRPF8, PRRC2C, QKI, RAB40C,
RAD21, RAD9A, RASA1, RECQL5, REPS1, RHBDF1, RNF139, RNF213, RO60, RPIA, RPL23, RPS6, RWDD1, RWDD2A, SAMD8, SEPTIN11, SERINC3, SLC15A3, SLC7A2, SMARCA4, SNX12, SPTY2D1, STAU2, SUPT20H, TAGAP,
TBC1D13, TBC1D5, TBC1D9, TET2, TGFBR1, TLE4, TLK1, TMCC1, TMEM245, TNK2, TNPO3, TOMM5, TSHZ3, TSLIG2, TTPA, TUBA1A, TWF1, UBTF, VPS52, YWHAH, ZBTB37, ZC3H12C, ZC3H14, ZDHHC4, ZFP91,
ZFX, ZNF107, ZNF512B
